Organism: Mus musculus
Source: MSigDB 2026.2.Mm, GO biological process

Members (5):
- Adra2a (adrenergic receptor, alpha 2a)
- Adra2b (adrenergic receptor, alpha 2b)
- Adra2c (adrenergic receptor, alpha 2c)
- Adrb2 (adrenergic receptor, beta 2)
- Rgs2 (regulator of G-protein signaling 2)

Set: GOBP_ADENYLATE_CYCLASE_INHIBITING_ADRENERGIC_RECEPTOR_SIGNALING_PATHWAY
adenylate cyclase-inhibiting adrenergic receptor signaling pathway
Exact source: GO:0071881
